Organism: Saccharomyces cerevisiae S288C
Source: Saccharomyces Genome Database phenotype annotations

Genes whose perturbation gives this phenotype (1):
- YML082W (putative cystathionine gamma-synthase): null, classical genetics PMID:33502852

Phenotype: chemical compound accumulation: decreased (2-oxobutanoate)
Parent terms: is a chemical compound accumulation: decreased
